Organism: Homo sapiens
Source: Harmonizome dataset NURSA Protein-Protein Interactions
Set type: interacting protein
Association: protein-protein associations by co-occurrence of proteins in complexes recovered using IP-MS
Measurement: protein complex by immuno-precipitation followed by mass spectrometry

Genes (1):
NUP88

Set: NUP214
nucleoporin 214kDa. The nuclear pore complex is a massive structure that extends across the nuclear envelope, forming a gateway that regulates the flow of macromolecules between the nucleus and the cytoplasm. Nucleoporins are the main components of the nuclear pore complex in eukaryotic cells. This gene is a member of the FG-repeat-containing nucleoporins. The protein encoded by this gene is localized to the cytoplasmic face of the nuclear pore complex where it is required for proper cell cycle progression and nucleocytoplasmic transport. The 3' portion of this gene forms a fusion gene with the DEK gene on chromosome 6 in a t(6,9) translocation associated with acute myeloid leukemia and myelodysplastic syndrome. [provided by RefSeq, Jul 2008] (NCBI Entrez Gene Database, 8021)
Link: http://www.ncbi.nlm.nih.gov/gene/8021
